Disease: Fever
Species: Rattus norvegicus
Database: Rat Genome Database disease ontology annotations
Description: An abnormal elevation of body temperature, usually as a result of a pathologic process.
Identifier: DOID:9000972
Synonyms: Fevers; Pyrexia; Pyrexias
Parent terms: is a Body Temperature Changes
Child terms with annotated genes: autoinflammatory disease (147); cold-induced sweating syndrome (4); immunodeficiency 108 (1); sideroblastic anemia with B-cell immunodeficiency, periodic fevers, and developmental delay (1); PFAPA syndrome (1); Autoinflammation with Episodic Fever and Lymphadenopathy (1); Fever of Unknown Origin (1); Periodic Fever, Menstrual Cycle-Dependent (1)
Evidence codes: IDA direct assay; IEP expression pattern; IMP mutant phenotype; ISO sequence orthology

Genes annotated directly (82):
- A2m (alpha-2-macroglobulin): IEP PMID:2460123
- Il1a (interleukin 1 alpha): ISO from CTD PMID:15384034
- Atp1a3 (ATPase Na+/K+ transporting subunit alpha 3): ISO from ClinVar PMID:22842232
- Mbtps2 (membrane-bound transcription factor peptidase, site 2): ISO from ClinVar PMID:28492532
- Tlr2 (toll-like receptor 2): ISO PMID:22042912
- Cnr1 (cannabinoid receptor 1): IMP PMID:19681872
- Hmgcs2 (3-hydroxy-3-methylglutaryl-CoA synthase 2): ISO from ClinVar PMID:25741868
- Uba1 (ubiquitin-like modifier activating enzyme 1): ISO from ClinVar PMID:25741868
- Mefv (MEFV innate immunity regulator, pyrin): ISO from ClinVar PMID:10090880
- Il1rn (interleukin 1 receptor antagonist): IDA PMID:16455768; ISO from CTD PMID:16096327
- Cdc42 (cell division cycle 42): ISO from ClinVar PMID:25741868
- Dld (dihydrolipoamide dehydrogenase): ISO from ClinVar PMID:11186938
- Pomc (proopiomelanocortin): ISO from CTD PMID:6350720
- Sod2 (superoxide dismutase 2): ISO from CTD PMID:11165872
- Ccl5 (C-C motif chemokine ligand 5): IDA PMID:15066130
- Ptgs2 (prostaglandin-endoperoxide synthase 2): IMP PMID:21741371; ISO from CTD PMID:25164664
- Stat3 (signal transducer and activator of transcription 3): ISO from CTD PMID:25429137
- Unc13d (unc-13 homolog D): ISO from ClinVar PMID:14622600
- Nod2 (nucleotide-binding oligomerization domain containing 2): ISO from ClinVar PMID:11385576
- Pla2g4a (phospholipase A2 group 4A): IEP PMID:16933973
- Tnfrsf1a (TNF receptor superfamily member 1A): ISO PMID:10902757; ISO from CTD PMID:11175303 | susceptibility, ISO PMID:10902757
- Ephx1 (epoxide hydrolase 1): ISO from CTD PMID:31422080
- Prkcd (protein kinase C, delta): ISO from CTD PMID:31422080
- Tph2 (tryptophan hydroxylase 2): ISO from CTD PMID:20722968
- Adam17 (ADAM metallopeptidase domain 17): ISO from ClinVar PMID:22010916
- G6pd (glucose-6-phosphate dehydrogenase): ISO PMID:24934404
- Cck (cholecystokinin): ISO from CTD PMID:27565679
- Gstt1 (glutathione S-transferase theta 1): treatment, ISO PMID:20303013
- Fshb (follicle stimulating hormone subunit beta): ISO from CTD PMID:6350720
- Ccn2 (cellular communication network factor 2): IEP PMID:19582783
- Ptger3 (prostaglandin E receptor 3): ISO PMID:9751056
- Umod (uromodulin): ISO from ClinVar PMID:25741868
- Aspg (asparaginase): ISO from CTD PMID:2187653
- Hmox1 (heme oxygenase 1): IEP PMID:12834255
- Htr2a (5-hydroxytryptamine receptor 2A): ISO from CTD PMID:19879056
- Ank1 (ankyrin 1): ISO from ClinVar PMID:25741868
- Epha3 (Eph receptor A3): IEP PMID:15671251
- Ifng (interferon gamma): ISO from CTD PMID:18282668
- Tlr3 (toll-like receptor 3): ISO from CTD PMID:28726298
- Crh (corticotropin releasing hormone): ISO from CTD PMID:11852909
- Ezh1 (enhancer of zeste 1 polycomb repressive complex 2 subunit): ISO from ClinVar PMID:25741868
- Hspb1 (heat shock protein family B (small) member 1): IEP PMID:12834255
- Il6 (interleukin 6): IEP PMID:22042912; ISO from CTD PMID:11852909
- Hnf1a (HNF1 homeobox A): ISO from ClinVar PMID:25741868
- Il2rg (interleukin 2 receptor subunit gamma): ISO from ClinVar PMID:10794430
- Mvk (mevalonate kinase): ISO from CTD PMID:10369261; ISO from ClinVar PMID:10369261
- Tnf (tumor necrosis factor): ISO from CTD PMID:10379864
- Ccr5 (C-C motif chemokine receptor 5): IMP PMID:15066130; ISO PMID:23999490
- Gnas (GNAS complex locus): ISO from ClinVar PMID:25741868
- Slc25a46 (solute carrier family 25, member 46): ISO from ClinVar PMID:25741868
- Pign (phosphatidylinositol glycan anchor biosynthesis, class N): ISO from ClinVar PMID:25741868
- Sdhaf1 (succinate dehydrogenase complex assembly factor 1): ISO from ClinVar PMID:25741868
- Cbr1 (carbonyl reductase 1): IEP PMID:12399253
- Serpine1 (serpin family E member 1): susceptibility, ISO PMID:23052617
- Ptges (prostaglandin E synthase): ISO from CTD PMID:25164664
- Adamts13 (ADAM metallopeptidase with thrombospondin type 1 motif, 13): ISO from ClinVar PMID:21676167
- Raf1 (Raf-1 proto-oncogene, serine/threonine kinase): ISO from ClinVar PMID:17603482
- Il21r (interleukin 21 receptor): ISO from ClinVar PMID:22235133
- Runx1 (RUNX family transcription factor 1): ISO from ClinVar PMID:30990344
- Ikbkg (inhibitor of nuclear factor kappa B kinase regulatory subunit gamma): ISO from ClinVar PMID:25741868
- Il6r (interleukin 6 receptor): ISO from CTD PMID:25429137
- Hpgd (15-hydroxyprostaglandin dehydrogenase): IEP PMID:12399253
- Vim (vimentin): IEP PMID:12834255
- Csf3 (colony stimulating factor 3): ISO from CTD PMID:9740541
- Tlr4 (toll-like receptor 4): treatment, IEP PMID:25576404
- Kcnd3 (potassium voltage-gated channel subfamily D member 3): ISO from ClinVar PMID:25741868
- Nos1 (nitric oxide synthase 1): ISO from CTD PMID:9495865
- Drd1 (dopamine receptor D1): IEP PMID:19582783
- Htr1a (5-hydroxytryptamine receptor 1A): ISO from CTD PMID:21990073
- Rab27a (RAB27A, member RAS oncogene family): ISO from ClinVar PMID:10835631
- Fra10ac1 (FRA10A associated CGG repeat 1): ISO from ClinVar PMID:25741868
- Lrp2 (LDL receptor related protein 2): ISO from ClinVar PMID:24406863
- Lpl (lipoprotein lipase): ISO from ClinVar PMID:23357145
- Tnfrsf13b (TNF receptor superfamily member 13B): ISO from ClinVar PMID:16007086
- Star (steroidogenic acute regulatory protein): IEP PMID:20389168
- Hmgb1 (high mobility group box 1): ISO from CTD PMID:19265175
- Braf (B-Raf proto-oncogene, serine/threonine kinase): ISO from ClinVar PMID:16523510
- Il1b (interleukin 1 beta): IEP PMID:16455768; ISO from CTD PMID:11852909
- Hsf1 (heat shock transcription factor 1): IEP PMID:22427437
- Asah1 (N-acylsphingosine amidohydrolase 1): ISO from ClinVar PMID:25741868
- Prl (prolactin): ISO from CTD PMID:6350720
- Il2 (interleukin 2): ISO from CTD PMID:8635092

Genes annotated directly: ISO from ClinVar (4):
Lyst, Nlrp3, Htr2c, Kmt2a

Further genes annotated to more specific terms (125):
- Pomp (proteasome maturation protein)
- Thbd (thrombomodulin)
- Tlr8 (toll-like receptor 8)
- Il17a (interleukin 17A)
- Crp (C-reactive protein)
- Cyp3a2 (cytochrome P450, family 3, subfamily a, polypeptide 2)
- Slc6a5 (solute carrier family 6 member 5)
- Psmb9 (proteasome 20S subunit beta 9)
- Lpin2 (lipin 2)
- Nat2 (N-acetyltransferase 2)
- Itgam (integrin subunit alpha M)
- Itgb2 (integrin subunit beta 2)
- RT1-Bb (RT1 class II, locus Bb)
- Fut2 (fucosyltransferase 2)
- Psmg2 (proteasome assembly chaperone 2)
- Prf1 (perforin 1)
- Tbk1 (TANK-binding kinase 1)
- Mir155 (microRNA 155)
- Cfb (complement factor B)
- Stat4 (signal transducer and activator of transcription 4)
- Clcf1 (cardiotrophin-like cytokine factor 1)
- Hck (HCK proto-oncogene, Src family tyrosine kinase)
- Fas (Fas cell surface death receptor)
- Itga2 (integrin subunit alpha 2)
- Il18r1 (interleukin 18 receptor 1)
- Rnf31 (ring finger protein 31)
- Vegfa (vascular endothelial growth factor A)
- Psmb8 (proteasome 20S subunit beta 8)
- Mme (membrane metallo-endopeptidase)
- Stx11 (syntaxin 11)
- Sh2d1a (SH2 domain containing 1A)
- Xiap (X-linked inhibitor of apoptosis)
- Fcgr3a (Fc gamma receptor 3A)
- Sharpin (SHANK-associated RH domain interactor)
- Cat (catalase)
- RT1-M5 (RT1 class Ib, locus M5)
- Socs1 (suppressor of cytokine signaling 1)
- Cd40lg (CD40 ligand)
- Slc7a7 (solute carrier family 7 member 7)
- Inf2 (inverted formin 2)
- Cd27 (CD27 molecule)
- Apob (apolipoprotein B)
- Elf4 (E74 like ETS transcription factor 4)
- RT1-CE13 (RT1 class I, locus CE13)
- Card14 (caspase recruitment domain family, member 14)
- Ccr1 (C-C motif chemokine receptor 1)
- Ripk1 (receptor interacting serine/threonine kinase 1)
- Plcg1 (phospholipase C, gamma 1)
- Mmab (metabolism of cobalamin associated B)
- Mmp9 (matrix metallopeptidase 9)
- RT1-Db1 (RT1 class II, locus Db1)
- Dnase2 (deoxyribonuclease 2, lysosomal)
- Ace (angiotensin I converting enzyme)
- Proz (protein Z, vitamin K-dependent plasma glycoprotein)
- Erap1 (endoplasmic reticulum aminopeptidase 1)
- Has2 (hyaluronan synthase 2)
- Sting1 (stimulator of interferon response cGAMP interactor 1)
- Egfr (epidermal growth factor receptor)
- Il18 (interleukin 18)
- Psma3 (proteasome 20S subunit alpha 3)
- Lyn (LYN proto-oncogene, Src family tyrosine kinase)
- Il36rn (interleukin 36 receptor antagonist)
- Plcg2 (phospholipase C, gamma 2)
- Cpb2 (carboxypeptidase B2)
- Stxbp2 (syntaxin binding protein 2)
- Itgal (integrin subunit alpha L)
- Ccl2 (C-C motif chemokine ligand 2)
- Apoa1 (apolipoprotein A1)
- Slc11a1 (solute carrier family 11 member 1)
- Igf1 (insulin-like growth factor 1)
- Dock11 (dedicator of cytokinesis 11)
- F2 (coagulation factor II, thrombin)
- Klhl7 (kelch-like family member 7)
- Ptpn22 (protein tyrosine phosphatase, non-receptor type 22)
- Sod1 (superoxide dismutase 1)
- Mbl2 (mannose binding lectin 2)
- Psmb10 (proteasome 20S subunit beta 10)
- Ahr (aryl hydrocarbon receptor)
- Pik3cg (phosphatidylinositol-4,5-bisphosphate 3-kinase, catalytic subunit gamma)
- Mthfr (methylenetetrahydrofolate reductase)
- Tnfaip3 (TNF alpha induced protein 3)
- Adipoq (adiponectin, C1Q and collagen domain containing)
- Cyp3a62 (cytochrome P450, family 3, subfamily a, polypeptide 62)
- Pon1 (paraoxonase 1)
- Faslg (Fas ligand)
- Il4 (interleukin 4)
- Trnt1 (tRNA nucleotidyl transferase 1)
- Abcb1a (ATP binding cassette subfamily B member 1A)
- Otulin (OTU deubiquitinase with linear linkage specificity)
- Nos3 (nitric oxide synthase 3)
- Vwf (von Willebrand factor)
- Cyp1a1 (cytochrome P450, family 1, subfamily a, polypeptide 1)
- Pstpip1 (proline-serine-threonine phosphatase-interacting protein 1)
- Nlrp1a (NLR family, pyrin domain containing 1A)
- Rapgefl1 (Rap guanine nucleotide exchange factor like 1)
- Icam1 (intercellular adhesion molecule 1)
- Cdk6 (cyclin-dependent kinase 6)
- Smchd1 (structural maintenance of chromosomes flexible hinge domain containing 1)
- Trpa1 (transient receptor potential cation channel, subfamily A, member 1)
- Stxbp3 (syntaxin binding protein 3)
- Rela (RELA proto-oncogene, NF-kB subunit)
- Ctla4 (cytotoxic T-lymphocyte-associated protein 4)
- Il23r (interleukin 23 receptor)
- Il10 (interleukin 10)
- Irf8 (interferon regulatory factor 8)
- Crlf1 (cytokine receptor-like factor 1)
- Hmgcr (3-hydroxy-3-methylglutaryl-CoA reductase)
- Psmb4 (proteasome 20S subunit beta 4)
- Vdr (vitamin D receptor)
- Elane (elastase, neutrophil expressed)
- Ap3b1 (adaptor related protein complex 3 subunit beta 1)
- Nfkbia (NFKB inhibitor alpha)
- Clec2m (C-type lectin domain family 2, member M)
- Cebpe (CCAAT/enhancer binding protein epsilon)
- Dhcr7 (7-dehydrocholesterol reductase)
- Il6st (interleukin 6 cytokine family signal transducer)
- Edn1 (endothelin 1)
- Tgfb1 (transforming growth factor, beta 1)
- Col9a3 (collagen type IX alpha 3 chain)
- Jak1 (Janus kinase 1)
- Mmp2 (matrix metallopeptidase 2)
- Sgsh (N-sulfoglucosamine sulfohydrolase)
- Nlrp12 (NLR family, pyrin domain containing 12)
- Itk (IL2-inducible T-cell kinase)
- Nlrc4 (NLR family, CARD domain containing 4)
